# Cancer stem cell, Undefined, Multiple Myeloma

Organism: Homo sapiens
Source: CellMarker 2.0
Tissue: Undefined
Condition: Multiple Myeloma

Marker genes (6):
- CD27 (CD27 molecule): company (PMID )
- CD38 (CD38 molecule): company (PMID )
- ABCB5 (ATP binding cassette subfamily B member 5): company (PMID )
- SDC1 (syndecan 1): reported as CD138; company (PMID ); experiment (PMID 26611661)
- MS4A1 (membrane spanning 4-domains A1): reported as CD20; company (PMID )
- CD19 (CD19 molecule): company (PMID )

Papers: Novel approach to target cancer stem cells for therapy. Medical hypotheses 2015 (PMID 26611661)
